Organism: Homo sapiens
Source: Enrichr library Rare Diseases AutoRIF ARCHS4 Predictions
Set type: genes associated with a disease
Resource: https://amp.pharm.mssm.edu/geneshot/

Genes (200):
NDST1 TIMP2 ANO6 TDO2 ITIH1 AOX1 SURF4 FGL1 DAG1 ORM2 CES1 STEAP3 C8B LRP1 ANG IL6ST TSPAN9 SERPINA4 CDC42BPB NNMT SLC2A2 HEG1 F11 FGG ALDH4A1
ADH1B C2 GGCX ACOX2 HPX AGT DENND2B RP4-608O15.3 SLC12A4 APOC4-APOC2 SPTBN1 VTN HPD SLCO2B1 INHBC GNG12 F9 FKBP10 OAF SLCO1B1 CP SERPINA3 ATRN BHMT2 CFHR4
SLC39A7 GLUD1 PON1 HPR MST1 PROC EFEMP2 ABCG8 CYP2D6 TMT1A FGB ADAM9 SQSTM1 COL18A1 F2 CFHR2 F7 MBL2 EPAS1 AMBP EPB41L2 NFE2L1 ITIH3 ITIH2 LAMP1
AKR1C4 SERPINA1 POR SERPING1 SPARC UGT1A4 SERPINC1 APOC1 TF LAMB2 NID1 MAT1A G6PC1 MYO1B HSD17B6 SRPX CFI DPYS CNOT12 PTPRK SEC61A1 HRG ITGAV C6 PTTG1IP
CYP2C9 FGA SEC16B MAOB SHC1 ALB ACSM5 MYO1C AFM BOK ARG1 AGXT C5 NOMO1 CPB2 HDLBP SH3PXD2A HAO1 ANGPTL3 PXDC1 NIBAN2 ASGR2 TNS3 SLC39A14 FKBP9
PLXNB2 CLIC4 C4BPA DMPK CERS2 SLC22A1 MMP14 LAMB1 C1R SERPINH1 ADH1A C4A CYP2C8 C1S BMP1 H6PD SERPIND1 HPN KDELR2 C8A CD151 GJB1 PDGFRB PLG PC
EPHX1 FSTL1 C9 CD81 PROS1 PLOD1 ITIH4 BAAT C4B SNX33 FN1 LAMC1 APCS APOA5 OSMR CFHR5 ORM1 CFHR1 HP ITGB1 SERPINF2 RRBP1 UGT2B7 F13B CFB
ABCB11 PARVA SEC14L2 UGT2B10 A2M KNG1 ITGB5 PAH LRP5 TNS2 UGT2B4 HGD IL13RA1 ACO1 CFHR3 MTND4P20 APOH SLC22A7 SCARB2 SLC38A3 SERPINF1 ARHGDIA CTNND1 FTCD CYFIP1

Gene set: Patterned dystrophy of retinal pigment epithelium
